Organism: Homo sapiens
Source: Harmonizome dataset GO Biological Process Annotations 2023
Set type: biological process
Association: gene-biological process associations from curated gene annotations
Measurement: association by literature curation

Genes (42):
PRKD1, SZT2, LARP1, RRAGB, SH3GLB1, PEX2, FAS, EIF2AK3, EIF2AK2, TFEB, EIF2S1, RRAGC, DEPDC5, SESN2, SESN1, NPRL3, GCN1, DAPL1, DAP, SESN3, WDR24, FLCN, MIOS, EIF2AK4, ATF4,
MTOR, RRAGA, MAPK1, NPRL2, WDR59, MAPK3, MAPK8, RNF152, KICS2, KPTN, ITFG2, SAMTOR, MAP3K5, SEH1L, IMPACT, CDKN1A, LARS1

Gene set: response to amino acid starvation
Link: http://amigo.geneontology.org/amigo/term/GO_1990928
